GO term: protein localization to lipid droplet
Species: Macaca mulatta
Database: Gene Ontology annotations
Description: A process in which a protein is transported to, or maintained in, a location on or within a lipid droplet.
Identifier: GO:1990044
Synonyms: protein localisation to adiposome; protein localisation to lipid body; protein localisation to lipid droplet; protein localisation to lipid particle; protein localization to adiposome; protein localization to lipid body
Parent terms: is a protein localization to organelle
Aspect: biological process
Evidence codes: IBA biological aspect of ancestor; IEA electronic annotation

Genes annotated directly (3):
- AUP1 (AUP1 lipid droplet regulating VLDL assembly factor): involved in, IEA
- PRKAA1 (protein kinase AMP-activated catalytic subunit alpha 1): involved in, IBA; IEA
- PRKAA2 (protein kinase AMP-activated catalytic subunit alpha 2): involved in, IBA; IEA
